Organism: Drosophila melanogaster
Source: Gene Ontology annotations
Aspect: biological process
Evidence codes: IBA biological aspect of ancestor; ISS sequence or structural similarity

Genes annotated directly (2):
- CG7137 (uncharacterized protein): involved in, ISS; IBA
- Sirt2 (Sirtuin 2): involved in, IBA

GO term: rDNA heterochromatin formation
The formation of heterochromatin at ribosomal DNA, characterized by the modified histone H3K9me3.
Identifier: GO:0000183
Synonyms: rDNA heterochromatin assembly
Parent terms: is a facultative heterochromatin formation; part of nucleolar chromatin organization
